GO term: olfactory placode formation
Species: Mus musculus
Database: Gene Ontology annotations
Description: The formation of a thickening of the neural ectoderm in the head region of the vertebrate embryo which develops into the olfactory region of the nasal cavity.
Identifier: GO:0030910
Parent terms: is a ectodermal placode formation; part of nose development; part of olfactory placode morphogenesis
Aspect: biological process
Evidence codes: IGI genetic interaction; IMP mutant phenotype

Genes annotated directly (4):
- Pou2f1 (POU domain, class 2, transcription factor 1): acts upstream of or within, IGI with Sox2 (results in formation of nasal pit) PMID:17140559
- Six1 (sine oculis-related homeobox 1): involved in, IMP PMID:19027001
- Six4 (sine oculis-related homeobox 4): involved in, IMP PMID:19027001
- Sox2 (SRY (sex determining region Y)-box 2): acts upstream of or within, IGI with Pou2f1 (results in formation of nasal pit) PMID:17140559
